DisGeNET Gene-Disease Associations
Organism: Homo sapiens
Source: Harmonizome
Gene-disease associations sourced from curated repositories, GWAS catalogues, animal models and the scientific literature

Hereditary Hemorrhagic Telagniectasia: ACVRL1, ENG
Congenital Thrombophilia: PC, PROC, PROS1
Rhabdoid Tumor Predisposition Syndrome 1 (Disorder): SMARCB1
Encephalitozoonosis: CASP3, IFNG, TP53
  A microsporidiosis that is a zoonotic infectious disease results_in disseminated fungal infection in dogs, cats, hamsters, guinea pigs, rats, mice and humans, has_material_basis_in Encephalitozoon cuniculi, has_material_basis_in Encephalitozoon intestinalis or has_material_basis_in Encephalitozoon hellem. (Human Disease Ontology, DOID_4270)
Secondary Malignant Neoplasm Of Lymph Nodes Of Neck: RAB25, SYK
Anterior Segment Anomalies With Or Without Cataract: EYA1, SIX1
Congenital Aplasia Of Inner Ear: COX8A, FGF3
Histoplasmosis Disseminated: GPT, TNF
Gastrointestinal Crohn'S Disease: NOD2
Disseminated Mycobacteriosis: PER2
Hypochondriasis: GAD1, SRI
Secondary Malignant Neoplasm Of Pleura: EGFR, FOXA1, GATA3, KRAS
Disseminated Mycobacterium Avium Complex Infection: HLA-DRB1, IFNG, RBM45
Infantile Onset Spinocerebellar Ataxia: CHMP1B, SLF2, POLG, SPTBN2, TWNK
Digitotalar Dysmorphism: MYBPC1, MYH3, NALCN, TNNI2, TNNT3, TPM2
Gastric T-Cell Non-Hodgkin Lymphoma: TIA1
Non-Herpetic Acute Limbic Encephalitis: MMP9, TIMP1
Parachordoma: S100A1, S100B, TBX1
Duodenal Villous Adenoma: FAP
Autosomal Dominant Focal Segmental Glomerulosclerosis: ACTB, ACTN4, INF2, PODXL, TRPC6
Autologous Graft Versus Host Disease: IFNG, IL10
Disseminated Mycobacterium Kansasii Infection: CD1A, CD68, S100A1, S100B
Adult Lymphocyte-Rich Classical Hodgkin Lymphoma: FUT4
Glial Tumor Of Brain (Disorder): BRCA2
Necrobiotic Xanthogranuloma: STAB1
Neoplasm Of Minor Salivary Gland: ETV6, KRAS
Chromosome 13Q14 Deletion Syndrome: RB1
Disseminated Bcg: IFNG, IFNGR1, IL12RB1, RAG2
Martin-Probst Deafness-Mental Retardation Syndrome: RAB40AL
Disseminated Coccidioidomycosis: GPT, IFNG, STAT1
